Organism: Homo sapiens
Source: DSigDB
Evidence: Therapeutic Target Database

Inhibitor (5):
- BRAF (B-Raf proto-oncogene, serine/threonine kinase)
- GSK3B (glycogen synthase kinase 3 beta)
- LCK (LCK proto-oncogene, Src family tyrosine kinase)
- MAPK11 (mitogen-activated protein kinase 11)
- MAPK14 (mitogen-activated protein kinase 14)

Compound: 303727-31-3
